Organism: Caenorhabditis elegans
Source: WormEnrichr library GO Cellular Component AutoRIF
Set type: genes linked to the term through PubMed papers that mention both

Genes (98):
- aak-2 (5'-AMP-activated protein kinase catalytic subunit alpha-2)
- acr-16 (Acetylcholine receptor subunit alpha-type acr-16)
- acr-2 (Acetylcholine receptor subunit beta-type acr-2)
- alfa-1 (ALS/FTD Associated gene homolog)
- apa-2 (AP-2 complex subunit alpha)
- avr-14 (Ig-like domain-containing protein;Neurotransmitter-gated ion-channel ligand-binding domain-containing protein)
- B0280.11 (Putative tyrosine-protein phosphatase B0280.11)
- bath-42 (BTB and MATH domain-containing protein 42)
- ced-1 (Cell death abnormality protein 1)
- ced-3 (Cell death protein 3 subunit p17)
- crh-1 (CREB homolog crh-1)
- cul-3 (Cullin family profile domain-containing protein;Cullin neddylation domain-containing protein;Cullin-3)
- daf-16 (Forkhead box protein O)
- daf-2 (Insulin-like receptor subunit beta;Protein kinase domain-containing protein;receptor protein-tyrosine kinase)
- daf-28 (uncharacterized protein)
- daf-7 (Dauer larva development regulatory growth factor daf-7)
- dop-1 (Dopamine receptor 1)
- dop-2 (Dopamine receptor 2)
- dop-3 (Dopamine receptor 3)
- dyn-1 (Dynamin)
- eat-16 (RGS domain-containing protein;Regulator of G-protein signaling 7)
- eat-2 (Neuronal acetylcholine receptor subunit eat-2)
- eat-4 (Major facilitator superfamily (MFS) profile domain-containing protein;putative vesicular glutamate transporter eat-4)
- egl-10 (Regulator of G-protein signaling egl-10)
- egl-30 (Guanine nucleotide-binding protein subunit alpha)
- exp-1 (Gamma-aminobutyric acid receptor exp-1)
- F46C5.9 (WD_REPEATS_REGION domain-containing protein)
- fax-1 (Nuclear hormone receptor family member fax-1)
- flp-1 (SQPNFLRF-amide)
- glb-5 (Globin domain-containing protein)
- glc-3 (Ig-like domain-containing protein)
- glr-1 (Glutamate receptor 1)
- glr-2 (Glutamate receptor 2)
- glr-5 (GLutamate Receptor family (AMPA))
- goa-1 (Guanine nucleotide-binding protein G(o) subunit alpha)
- gpa-14 (Guanine nucleotide-binding protein alpha-14 subunit)
- hecw-1 (E3 ubiquitin-protein ligase hecw-1)
- hlh-14 (Helix-loop-helix protein 14)
- ins-6 (putative insulin-like peptide beta-type 5)
- irx-1 (Putative iroquois-class homeodomain protein irx-1)
- isp-1 (Cytochrome b-c1 complex subunit Rieske, mitochondrial)
- kel-8 (BACK domain-containing protein;BTB domain-containing protein;Kelch-like protein 8)
- lev-10 (CUB domain-containing protein)
- lev-9 (Protein lev-9)
- lgc-55 (Ligand-Gated ion Channel)
- lig-4 (DNA ligase IV)
- lin-10 (Protein lin-10)
- ltah-1.1 (Aminopeptidase ltah-1.1)
- madd-4 (Protein madd-4)
- mgl-1 (G-protein coupled receptors family 3 profile domain-containing protein;putative metabotropic glutamate receptor mgl-1)
- mgl-2 (G-protein coupled receptors family 3 profile domain-containing protein)
- mgl-3 (G-protein coupled receptors family 3 profile domain-containing protein)
- ncs-1 (Neuronal calcium sensor 1)
- ned-8 (Ubiquitin-like protein NEDD8)
- nlg-1 (Carboxylesterase type B domain-containing protein;Neuroligin-1)
- nlp-24 (Neuropeptide-Like Protein)
- nlp-3 (Neuropeptide-Like Protein)
- nmr-1 (LITAF domain-containing protein)
- nmr-2 (Ionotropic glutamate receptor C-terminal domain-containing protein;PBPe domain-containing protein)
- npr-1 (Neuropeptide receptor npr-1)
- npr-17 (putative G-protein coupled receptor C06G4.5)
- npr-9 (Galanin-like G-protein coupled receptor npr-9)
- nra-2 (Nicalin)
- nra-4 (Nicotinic receptor-associated protein 4)
- nrx-1 (Neurexin-3-beta)
- oig-4 (Immunoglobulin domain-containing protein oig-4)
- pept-3 (Peptide transporter 3)
- rab-6.2 (Ras-related protein rab-6.2)
- rbx-1 (RING-box protein 1)
- ric-3 (Resistance to inhibitors of cholinesterase protein 3)
- rme-8 (J domain-containing protein)
- rpy-1 (43 kDa receptor-associated protein of the synapse homolog)
- ser-1 (G-protein coupled receptors family 1 profile domain-containing protein)
- ser-2 (G-protein coupled receptors family 1 profile domain-containing protein;Tyramine receptor Ser-2)
- ser-4 (G-protein coupled receptors family 1 profile domain-containing protein)
- ser-5 (G-protein coupled receptors family 1 profile domain-containing protein)
- sir-2.1 (NAD-dependent protein deacetylase sir-2.1)
- slo-1 (BK channel;Calcium-activated potassium channel slo-1)
- snx-1 (PX domain-containing protein)
- sol-1 (Suppressor of lurcher protein 1)
- tph-1 (Biopterin-dependent aromatic amino acid hydroxylase family profile domain-containing protein)
- tyra-3 (G-protein coupled receptors family 1 profile domain-containing protein)
- ubc-1 (Ubiquitin-conjugating enzyme E2 1)
- ubc-12 (NEDD8-conjugating enzyme ubc-12)
- unc-101 (AP-1 complex subunit mu-1-I;MHD domain-containing protein)
- unc-29 (Acetylcholine receptor subunit beta-type unc-29)
- unc-38 (Acetylcholine receptor subunit alpha-type unc-38)
- unc-4 (Homeobox protein unc-4)
- unc-42 (Homeobox protein unc-42)
- unc-49 (Gamma-aminobutyric acid receptor subunit beta;Neur_chan_memb domain-containing protein;Neurotransmitter-gated ion-channel ligand-binding domain-containing protein;Neurotransmitter-gated ion-channel transmembrane domain-containing protein;uncharacterized protein)
- unc-55 (Nuclear hormone receptor unc-55)
- unc-63 (Acetylcholine receptor subunit alpha-type unc-63)
- unc-7 (Innexin;Innexin unc-7)
- usp-46 (Ubiquitin carboxyl-terminal hydrolase 46)
- vglu-2 (Major facilitator superfamily (MFS) profile domain-containing protein)
- vps-35 (Vacuolar protein sorting-associated protein 35)
- wdr-20 (WD repeat-containing protein 20 homolog;WD_REPEATS_REGION domain-containing protein)
- wdr-48 (WD repeat-containing protein 48 homolog)

Gene set: neurotransmitter receptor complex (GO:0098878)
